GO term: L-allo-threonine aldolase activity
Species: Canis lupus familiaris
Database: Gene Ontology annotations
Description: Catalysis of the reaction: L-allo-threonine = glycine + acetaldehyde.
Identifier: GO:0008732
Synonyms: L-allo-threonine acetaldehyde-lyase activity
Parent terms: is a threonine aldolase activity
Aspect: molecular function
Evidence codes: IBA biological aspect of ancestor; IEA electronic annotation

Genes annotated directly (1):
- THA1 (threonine aldolase 1): enables, IBA; IEA
